# phosphatidylcholine binding

Organism: Drosophila melanogaster
Source: Gene Ontology annotations
Aspect: molecular function
Evidence codes: IBA biological aspect of ancestor

Binding to a phosphatidylcholine, a glycophospholipid in which a phosphatidyl group is esterified to the hydroxyl group of choline.

Genes annotated directly: enables, IBA (5):
- Esyt2 (Extended synaptotagmin-like protein 2)
- Pcyt1 (Phosphocholine cytidylyltransferase 1)
- Pcyt2 (Phosphocholine cytidylyltransferase 2)
- rdgB (retinal degeneration B)
- vib (vibrator)

Identifier: GO:0031210
Parent terms: is a phospholipid binding; is a cation binding; is a quaternary ammonium group binding
